Organism: Homo sapiens
Source: Enrichr library DSigDB
Set type: genes related to a drug: targets, kinase assay hits, perturbation signatures and literature links
Resource: http://tanlab.ucdenver.edu/DSigDB/DSigDBv1.0/

Genes (51):
ABCB1, ABCB11, AHR, AR, BCL2, BGLAP, CASP9, CCL11, CCL17, CCL2, CCL3, CCL4, CCL5, CFTR, CSF2, CXCL8, CYP1A2, CYP2C19, CYP2C9, CYP2D6, CYP3A4, CYP3A5, H4C16, IFNG, IL13,
IL1B, IL4R, IL6, LTF, MAP3K3, MT2A, NFE2L2, NR3C1, NR3C2, PLA2G4A, RNASE3, SELE, SLC22A2, SLC22A3, SLC51A, SLC51B, SLCO1B1, SLCO1B3, SLCO2B1, STAT1, STAT3, TNF, TP53, TRHR, VCAM1,
VEGFA

Gene list: budesonide CTD 00007317
